Organism: Danio rerio
Source: Alliance of Genome Resources disease annotations
Evidence codes: IEA electronic annotation

Associated genes (1):
- adamtsl4 (ADAMTS like 4): implicated via orthology, IEA based on ADAMTSL4 (Hsa), Adamtsl4 (Mmu)

Disease: autosomal recessive isolated ectopia lentis 2
An isolated ectopia lentis that has material basis in homozygous or compound heterozygous mutation in the ADAMTSL4 gene on chromosome 1q21.
Identifier: DOID:0111149
Synonyms: ECTOL2; Isolated Ectopia Lentis, Autosomal Recessive
Parent terms: is a autosomal recessive disease; is a isolated ectopia lentis
